cinchocaine
Homo sapiens, Probes & Drugs

Targets (23):
- RORC (RAR related orphan receptor C): biochemical pActivity 4.55
- KCNH2 (potassium voltage-gated channel subfamily H member 2): biochemical pActivity 5.85
- CALM3 (calmodulin 3): inhibitor
- GHSR (growth hormone secretagogue receptor): biochemical pActivity 4.8
- SCN1A (sodium voltage-gated channel alpha subunit 1): biochemical pActivity 5.85
- HTT (huntingtin): biochemical pActivity 4.45
- CALM1 (calmodulin 1): inhibitor
- OPRK1 (opioid receptor kappa 1): biochemical pActivity 5.13
- CALM2 (calmodulin 2): inhibitor
- CYP1A2 (cytochrome P450 family 1 subfamily A member 2): biochemical pActivity 5.3
- SCN2A (sodium voltage-gated channel alpha subunit 2): biochemical pActivity 5.85
- SCN5A (sodium voltage-gated channel alpha subunit 5): blocker, inhibitor; cellular pActivity 5.75; drug target
- ABCB11 (ATP binding cassette subfamily B member 11): biochemical pActivity 4.38
- SCN10A (sodium voltage-gated channel alpha subunit 10): inhibitor
- KDM4E (lysine demethylase 4E): biochemical pActivity 4.58
- ALOX15 (arachidonate 15-lipoxygenase): biochemical pActivity 4.5
- GAA (alpha glucosidase): biochemical pActivity 4.95
- CYP2D6 (cytochrome P450 family 2 subfamily D member 6 (gene/pseudogene)): biochemical pActivity 5.1
- ALDH1A1 (aldehyde dehydrogenase 1 family member A1): biochemical pActivity 4.73
- LMNA (lamin A/C): biochemical pActivity 8.15
- CACNA1C (calcium voltage-gated channel subunit alpha1 C): cellular pActivity 4.66
- HPGD (15-hydroxyprostaglandin dehydrogenase): biochemical pActivity 4.8
- SCN3A (sodium voltage-gated channel alpha subunit 3): biochemical pActivity 5.85
